Organism: Homo sapiens
Source: Rat Genome Database disease ontology annotations
Evidence codes: IAGP association of genotype and phenotype

Genes annotated directly (1):
- FBLN1 (fibulin 1): IAGP from ClinVar

Disease: Autosomal Recessive Syndrome of Syndactyly, Undescended Testes and Central Nervous System Defects
Identifier: DOID:9004662
Parent terms: is a syndactyly; is a cryptorchidism; is a central nervous system disease
